Organism: Caenorhabditis elegans
Source: Gene Ontology annotations
Aspect: biological process
Evidence codes: IEP expression pattern; IGI genetic interaction; IMP mutant phenotype

Genes annotated directly (9):
- age-1 (Phosphatidylinositol 3-kinase age-1): involved in, IMP PMID:18828672
- hcf-1 (Host cell factor homolog hcf-1): involved in, IMP PMID:18828672
- hmt-1 (Heavy metal tolerance factor 1): involved in, IMP PMID:15840570
- kgb-1 (GLH-binding kinase 1): involved in, IMP PMID:15116070; IMP PMID:15256590; IGI with vhp-1 PMID:22554143; IMP (happens during WBls:0000109) PMID:22554143
- mek-1 (Dual specificity mitogen-activated protein kinase kinase mek-1): involved in, IMP PMID:11013217; IMP PMID:11566876
- mtl-1 (Metallothionein-1): involved in, IEP PMID:8428932
- mtl-2 (Metallothionein-2): involved in, IEP PMID:8428932
- ttm-1 (Zinc transporter ttm-1): involved in, IMP PMID:15256590
- vhp-1 (Tyrosine-protein phosphatase vhp-1;protein-tyrosine-phosphatase): involved in, IGI with kgb-1 PMID:22554143; IMP PMID:22554143

Further genes annotated to more specific terms (11):
- cdr-3
- fshr-1 (G-protein coupled receptors family 1 profile domain-containing protein)
- cdr-2
- pcs-1 (Glutathione gamma-glutamylcysteinyltransferase)
- cdr-1
- pgp-3 (Multidrug resistance protein pgp-3)
- pgp-5 (P-GlycoProtein related)
- cdr-4
- pgp-4 (P-GlycoProtein related)
- natc-1 (Protein MAK10 homolog)
- pgp-7 (P-GlycoProtein related)

GO term: response to cadmium ion
Any process that results in a change in state or activity of a cell or an organism (in terms of movement, secretion, enzyme production, gene expression, etc.) as a result of a cadmium (Cd) ion stimulus.
Identifier: GO:0046686
Synonyms: response to cadmium
Parent terms: is a response to metal ion
Child terms with annotated genes: cellular response to cadmium ion (2); stress response to cadmium ion (12)
